Compound: diltiazem
Species: Homo sapiens
Database: Probes & Drugs

Targets (39):
- ABCB1 (ATP binding cassette subfamily B member 1): biochemical pActivity 4.21; cellular pActivity 4.31
- ABCB11 (ATP binding cassette subfamily B member 11): biochemical pActivity 4.19
- ADRA1A (adrenoceptor alpha 1A): biochemical pActivity 5.2
- BLM (BLM RecQ like helicase): biochemical pActivity 6.6
- CACNA1C (calcium voltage-gated channel subunit alpha1 C): blocker; biochemical pActivity 6.78; cellular pActivity 4.96
- CACNA1D (calcium voltage-gated channel subunit alpha1 D): biochemical pActivity 7.41; cellular pActivity 7.07
- CACNA1F (calcium voltage-gated channel subunit alpha1 F): blocker; biochemical pActivity 4.0
- CACNA1S (calcium voltage-gated channel subunit alpha1 S): biochemical pActivity 7.41; cellular pActivity 7.07
- CACNA2D1 (calcium voltage-gated channel auxiliary subunit alpha2delta 1): blocker
- CACNG1 (calcium voltage-gated channel auxiliary subunit gamma 1): blocker
- CYP3A4 (cytochrome P450 family 3 subfamily A member 4): biochemical pActivity 5.02; cellular pActivity 5.74
- FFP: biochemical pActivity 4.15
- GHSR (growth hormone secretagogue receptor): biochemical pActivity 4.92
- HRH2 (histamine receptor H2): biochemical pActivity 4.92
- HTR3A (5-hydroxytryptamine receptor 3A): blocker; biochemical pActivity 4.68
- HTT (huntingtin): biochemical pActivity 4.45
- KCNA1 (potassium voltage-gated channel subfamily A member 1): blocker
- KCNA2 (potassium voltage-gated channel subfamily A member 2): blocker
- KCNA5 (potassium voltage-gated channel subfamily A member 5): blocker
- KCNA7 (potassium voltage-gated channel subfamily A member 7): blocker; biochemical pActivity 4.2
- KCNC1 (potassium voltage-gated channel subfamily C member 1): blocker; biochemical pActivity 4.0
- KCNH2 (potassium voltage-gated channel subfamily H member 2): biochemical pActivity 4.76; cellular pActivity 4.76
- KMT2A (lysine methyltransferase 2A): biochemical pActivity 4.9
- LMNA (lamin A/C): biochemical pActivity 4.6
- MEN1 (menin 1): biochemical pActivity 4.9
- PLAUR (plasminogen activator, urokinase receptor): biochemical pActivity 4.41
- PTPN11 (protein tyrosine phosphatase non-receptor type 11): biochemical pActivity 5.32
- SCN10A (sodium voltage-gated channel alpha subunit 10): biochemical pActivity 5.05
- SCN11A (sodium voltage-gated channel alpha subunit 11): biochemical pActivity 5.05
- SCN1A (sodium voltage-gated channel alpha subunit 1): biochemical pActivity 4.35
- SCN2A (sodium voltage-gated channel alpha subunit 2): biochemical pActivity 4.35
- SCN3A (sodium voltage-gated channel alpha subunit 3): biochemical pActivity 4.35
- SCN4A (sodium voltage-gated channel alpha subunit 4): biochemical pActivity 5.05
- SCN5A (sodium voltage-gated channel alpha subunit 5): biochemical pActivity 5.05
- SCN7A (sodium voltage-gated channel alpha subunit 7): biochemical pActivity 5.05
- SCN8A (sodium voltage-gated channel alpha subunit 8): biochemical pActivity 5.05
- SCN9A (sodium voltage-gated channel alpha subunit 9): biochemical pActivity 5.05
- SLC22A1 (solute carrier family 22 member 1): cellular pActivity 4.91
- TSHR (thyroid stimulating hormone receptor): biochemical pActivity 4.5
